Organism: Homo sapiens
Source: Alliance of Genome Resources disease annotations
Evidence codes: IAGP association of genotype and phenotype; IEA electronic annotation

Associated genes (1):
- SKIC3 (SKI3 subunit of superkiller complex): implicated via orthology, IEA based on SKI3 (Sce) | implicated, IAGP

Disease: trichohepatoenteric syndrome 1
A trichohepatoenteric syndrome that has material basis in homozygous or compound heterozygous mutation in the TTC37 gene on chromosome 5q15.
Identifier: DOID:0111415
Synonyms: SKIC3-RELATED CONDITION; THES1; TTC37-RELATED DISORDERS
Parent terms: is a trichohepatoenteric syndrome
